Gene list: PC(18:2(9Z,12Z)/18:0)
Species: Homo sapiens
Database: Harmonizome dataset HMDB Metabolites of Enzymes
Link: http://www.hmdb.ca/metabolites/HMDB08135
Set type: metabolite
Association: protein-metabolite associations by manual literature curation
Measurement: association by literature curation

Genes (77):
PEBP1, LPCAT2, PCTP, SGMS2, SGMS1, LPCAT3, PLSCR2, ATP9A, PLA2G2A, PLCD3, CHKA, PLA2G10, ATP8B3, PLA2G2F, PLA2G2C, PLA2G12A, PLA2G6, PCYT1B, PLSCR1, PITPNA, ATP10A, PLA2G5, PLA2G2E, PLTP, PLD2,
PITPNB, LRAT, ATP10D, PLA2G4C, PLD6, PLA2G3, LYPLA1, PEBP4, ARFGAP1, PITPNM3, ATP11A, ABCB4, PCYT1A, ATP11B, ATP8B4, LPCAT1, PLD1, LCAT, PLSCR4, PLSCR5, ATP8B2, LYPLA2, CEPT1, ATP11C, PITPNM1,
ATP8B1, PLA2G4B, PITPNM2, SCGB1A1, ATP8A2, MOGAT2, PLA2G12B, PLA2G4A, PEMT, PLA2G4E, CHPT1, PNPLA6, PLB1, ATP10B, PLA2G4F, PLA2G1B, PLA2G4D, CLC, PLD4, PLA2G2D, BDH1, PLD3, PLSCR3, APOA5, PLA2G15,
ATP8A1, PTDSS1
